Structure: spermatozoon
Species: Mus musculus
Database: Alliance of Genome Resources curated wild-type expression
Identifier: EMAPA:31488
Parent terms: is a germ cell of testis; part of seminiferous tubule
Aspect: anatomical structure

Genes expressed here (70):
- Abcf1 (ATP-binding cassette, sub-family F member 1): (TS28, knock-in reporter) PMID:28542262
- Actb (actin, beta): (TS28, RNA in situ) PMID:29042633
- Adcy3 (adenylate cyclase 3): (TS28, immunohistochemistry) PMID:28122017
- Atp1a1 (ATPase, Na+/K+ transporting, alpha 1 polypeptide): (TS28, western) PMID:23229519
- Atp1a4 (ATPase, Na+/K+ transporting, alpha 4 polypeptide): (TS28, knock-in reporter) PMID:23229519; (TS28, western) PMID:23229519
- Atxn3 (ataxin 3): (TS28, immunohistochemistry) PMID:15233999
- Btbd18 (BTB domain containing 18): (TS28, RT-PCR) PMID:28292424
- Ca12 (carbonic anhydrase 12): (TS28, immunohistochemistry) PMID:14983512
- Ca9 (carbonic anhydrase 9): (TS28, immunohistochemistry) PMID:15385577
- Catsper1 (cation channel, sperm associated 1): (TS28, RT-PCR) PMID:29042633
- Cbln4 (cerebellin 4 precursor protein): (TS28, RNA in situ)
- Cd48 (CD48 antigen): (TS28, RT-PCR) PMID:16943360
- Cd59b (CD59b antigen): (TS28, immunohistochemistry) PMID:11471050
- Ceacam10 (CEA cell adhesion molecule 10): (TS28, immunohistochemistry) PMID:15901639
- Cfap161 (cilia and flagella associated protein 161): (TS28, immunohistochemistry) PMID:34172766
- Cfap206 (cilia and flagella associated protein 206): (TS28, RNA in situ) PMID:32376681; (TS28, immunohistochemistry) PMID:32376681
- Cimap3 (ciliary microtubule associated protein 3): (TS28, immunohistochemistry) PMID:20643351
- Ddx3y (DEAD box helicase 3, Y-linked): (TS28, RNA in situ) PMID:20543856; (TS28, RT-PCR) PMID:20543856
- Ddx4 (DEAD box helicase 4): (TS28, immunohistochemistry) PMID:21385577
- Dnah7a (dynein, axonemal, heavy chain 7A): (TS28, western) PMID:24421334
- Dnah7b (dynein, axonemal, heavy chain 7B): (TS28, western) PMID:24421334
- Dnah7c (dynein, axonemal, heavy chain 7C): (TS28, western) PMID:24421334
- Dnah9 (dynein, axonemal, heavy chain 9): (TS28, western) PMID:24421334
- Dnai1 (dynein axonemal intermediate chain 1): (TS28, western) PMID:24421334
- Dnai2 (dynein axonemal intermediate chain 2): (TS28, immunohistochemistry) PMID:24421334; (TS28, western) PMID:24421334
- Dnali1 (dynein, axonemal, light intermediate polypeptide 1): (TS28, western) PMID:24421334
- Dpep3 (dipeptidase 3): (TS28, immunohistochemistry) PMID:21724266
- Egfl7 (EGF-like domain 7): (TS28, immunohistochemistry) PMID:18556249
- Exosc1 (exosome component 1): (TS28, immunohistochemistry) PMID:37940010
- Fbxo43 (F-box protein 43): (TS28, RT-PCR) PMID:16456547
- Fbxo5 (F-box protein 5): (TS28, RT-PCR) PMID:16456547
- Fscb (fibrous sheath CABYR binding protein): (TS28, immunohistochemistry) PMID:17855365; (TS28, western) PMID:17855365
- Fut4 (fucosyltransferase 4): (TS28, immunohistochemistry) PMID:6113181
- H2bc22 (H2B clustered histone 22): (TS28, northern) PMID:2707490
- Hephl1 (hephaestin-like 1): (TS28, immunohistochemistry) PMID:20685892
- Hnf4g (hepatocyte nuclear factor 4, gamma): (TS28, immunohistochemistry) PMID:10786614
- Inppl1 (inositol polyphosphate phosphatase-like 1): (TS28, RNA in situ) PMID:10610720
- Iws1 (IWS1, SUPT6 interacting protein): (TS28, RT-PCR) PMID:30208029
- Kdm5d (lysine demethylase 5D): (TS28, immunohistochemistry) PMID:20543856
- Kdr (kinase insert domain protein receptor): (TS28, knock-in reporter) PMID:20848132
- Lgals4 (lectin, galactose binding, soluble 4): (TS28, RT-PCR) PMID:16786157
- Ly6k (lymphocyte antigen 6 family member K): (TS28, immunohistochemistry) PMID:20920470
- Mad2l2 (MAD2 mitotic arrest deficient-like 2): (TS28, immunohistochemistry) PMID:23463509
- Mapk8ip1 (mitogen-activated protein kinase 8 interacting protein 1): (TS28, immunohistochemistry) PMID:11390367
- Mast4 (microtubule associated serine/threonine kinase family member 4): (TS28, immunohistochemistry) PMID:33219327
- Mir34c (microRNA 34c): (TS28, RT-PCR) PMID:22203953
- Nkx1-2 (NK1 homeobox 2): (TS28, RNA in situ) PMID:10681422; (TS28, RT-PCR) PMID:10681422
- Nr6a1 (nuclear receptor subfamily 6, group A, member 1): (TS28, knock-in reporter) PMID:19164181
- Odf2 (outer dense fiber of sperm tails 2): (TS28, knock-in reporter) PMID:17078042
- Pabpc1 (poly(A) binding protein, cytoplasmic 1): (TS28, immunohistochemistry) PMID:30302808
- Pafah1b1 (platelet-activating factor acetylhydrolase, isoform 1b, subunit 1): (TS28, immunohistochemistry) PMID:13129914
- Phf6 (PHD finger protein 6): (TS28, immunohistochemistry) PMID:17698420
- Plcz1 (phospholipase C, zeta 1): (TS28, RT-PCR) PMID:16943360
- Pomt1 (protein-O-mannosyltransferase 1): (TS28, immunohistochemistry) PMID:17456771
- Ppm1b (protein phosphatase 1B, magnesium dependent, beta isoform): (TS28, immunohistochemistry) PMID:17499977
- Ppp1r11 (protein phosphatase 1, regulatory inhibitor subunit 11): (TS28, western) PMID:17342733
- Prdm4 (PR domain containing 4): (TS28, RNA in situ) PMID:23918801
- Ptprc (protein tyrosine phosphatase receptor type C): (TS28, RT-PCR) PMID:16943360
- Ros1 (Ros1 proto-oncogene, receptor tyrosine kinase): (TS28, RNA in situ) PMID:1638975
- Spaca9 (sperm acrosome associated 9): (TS28, immunohistochemistry) PMID:27914912
- Spatc1 (spermatogenesis and centriole associated 1): (TS28, western) PMID:20542897
- Sun1 (Sad1 and UNC84 domain containing 1): (TS28, immunohistochemistry) PMID:19509342
- Tex101 (testis expressed gene 101): (TS28, immunohistochemistry) PMID:21724266
- Tubb4a (tubulin, beta 4A class IVA): (TS28, immunohistochemistry) PMID:10423398
- Tubb4b (tubulin, beta 4B class IVB): (TS28, immunohistochemistry) PMID:10423398
- Tubg1 (tubulin, gamma 1): (TS28, western) PMID:20542897
- Tubg2 (tubulin, gamma 2): (TS28, western) PMID:20542897
- Uba6 (ubiquitin-like modifier activating enzyme 6): (TS28, immunohistochemistry) PMID:20826732
- Usp2 (ubiquitin specific peptidase 2): (TS28, immunohistochemistry) PMID:14686789
- Vdac1 (voltage-dependent anion channel 1): (TS28, immunohistochemistry) PMID:24040265
